Organism: Homo sapiens
Source: Enrichr library GO Biological Process 2026
Set type: genes annotated to a Gene Ontology biological process
Resource: http://www.geneontology.org/

Genes (24):
- BAX (BCL2 associated X, apoptosis regulator)
- BCL2A1 (BCL2 related protein A1)
- CHCHD3 (coiled-coil-helix-coiled-coil-helix domain containing 3)
- FUNDC1 (FUN14 domain containing 1)
- GDAP1 (ganglioside induced differentiation associated protein 1)
- MCL1 (MCL1 apoptosis regulator, BCL2 family member)
- MFN1 (mitofusin 1)
- MFN2 (mitofusin 2)
- MIEF1 (mitochondrial elongation factor 1)
- MIEF2 (mitochondrial elongation factor 2)
- MIGA1 (mitoguardin 1)
- MIGA2 (mitoguardin 2)
- MIMS1 (mitochondrial inner membrane structural 1)
- NME3 (NME/NM23 nucleoside diphosphate kinase 3)
- OMA1 (OMA1 zinc metallopeptidase)
- OPA1 (OPA1 mitochondrial dynamin like GTPase)
- PLD6 (phospholipase D family member 6)
- RCC1L (RCC1 like)
- SIRT3 (sirtuin 3)
- STOML2 (stomatin like 2)
- THG1L (tRNA-histidine guanylyltransferase 1 like)
- TRABD (TraB domain containing)
- USP30 (ubiquitin specific peptidase 30)
- YME1L1 (YME1 like 1 ATPase)

Set: Mitochondrial Fusion (GO:0008053)
